resistance to chemicals: increased (ketoconazole)
Nakaseomyces glabratus CBS 138, Candida Genome Database phenotype annotations

Parent terms: is a resistance to chemicals: increased

Genes whose perturbation gives this phenotype (2):
- ERG6 (sterol 24-C-methyltransferase): reduction of function, haploid, classical genetics PMID:18694952; null, haploid, classical genetics PMID:36047961
- PGS1 (CDP-diacylglycerol--glycerol-3-phosphate 3-phosphatidyltransferase): null, haploid, classical genetics PMID:18343926
